GO term: RNA metabolic process
Species: Gallus gallus
Database: Gene Ontology annotations
Description: The cellular chemical reactions and pathways involving RNA, ribonucleic acid, one of the two main type of nucleic acid, consisting of a long, unbranched macromolecule formed from ribonucleotides joined in 3',5'-phosphodiester linkage.
Identifier: GO:0016070
Synonyms: RNA metabolism
Parent terms: is a nucleic acid metabolic process
Child terms with annotated genes: RNA exon ligation (3); mitochondrial RNA metabolic process (47); tRNA metabolic process (156); RNA catabolic process (130); RNA modification (126); miRNA metabolic process (11); mRNA metabolic process (410); rRNA metabolic process (159); snRNA metabolic process (39); sno(s)RNA metabolic process (9); RNA biosynthetic process (1043); RNA repair (1); antisense RNA metabolic process (1); RNA decapping (12)
Aspect: biological process
Further genes annotated only to more specific terms: 1154
Evidence codes: IEA electronic annotation

Genes annotated directly: involved in, IEA (10):
- REXO2 (RNA exonuclease 2)
- ZCCHC6 (zinc finger CCHC-type containing 6)
- TSN (translin)
- ZCCHC11 (zinc finger CCHC-type containing 11)
- DDX54 (DEAD-box helicase 54)
- PAPD4 (poly(A) RNA polymerase D4, non-canonical)
- MTPAP (mitochondrial poly(A) polymerase)
- XRN2 (5'-3' exoribonuclease 2)
- NCBP1 (nuclear cap binding protein subunit 1)
- XRN1 (5'-3' exoribonuclease 1)
